Compound: PD218191
Species: Homo sapiens
Database: Probes & Drugs

Targets (5):
- MAPT (microtubule associated protein tau): biochemical pActivity 5.05
- TGR: biochemical pActivity 4.5
- HPGD (15-hydroxyprostaglandin dehydrogenase): biochemical pActivity 4.8
- FTL (ferritin light chain): biochemical pActivity 4.55
- CTSB (cathepsin B): biochemical pActivity 6.36
